Organism: Homo sapiens
Source: Harmonizome dataset GO Biological Process Annotations 2023
Set type: biological process
Association: gene-biological process associations from curated gene annotations
Measurement: association by literature curation

Genes (39):
MCTP2, CPLX2, SNCAIP, FMR1, RIMS1, STX1B, FER1L4, DTNBP1, KCNMB4, CAMK2A, SEPTIN5, MYOF, RIMS2, CPLX1, LRRK2, OTOF, CASK, DYSF, MEF2C, SYN1, MCTP1, RIMS3, SYT11, BAIAP3, GPER1,
CPLX3, CHRNA3, FER1L5, SNAPIN, SLC38A2, PREPL, CPLX4, RIMS4, SLC30A1, VPS18, PNKD, RAB5A, HCRT, CHRNB4

Set: regulation of neurotransmitter secretion
Any process that modulates the frequency, rate or extent of the regulated release of a neurotransmitter from a cell. (Gene Ontology, GO_0046928)
Link: http://amigo.geneontology.org/amigo/term/GO_0046928
